# MP:0005536 Leydig cell hypoplasia

Organism: Mus musculus
Source: Enrichr library MGI Mammalian Phenotype 2017
Set type: genes associated with a phenotype

Genes (17):
Acox1, Ar, Bcs1l, Bglap, Cdk4, Dhh, Egr1, Fam20c, Kiss1, Kiss1r, Lhb, Plekha1, Prokr2, Sgpl1, Sh2b1, Sirt1, Wwox
